# BCYRN1 (brain cytoplasmic RNA 1)

Organism: Homo sapiens
Source: LncTarD

Positively regulated targets (6):
- CUEDC2 (CUE domain containing 2): Malignant glioma, ceRNA(miR-619-5p), cell proliferation(-);cell migration(-); PMID 32978519
- KRAS (KRas proto-oncogene, GTPase): Colorectal cancer, ceRNA(miR-204-3p), cell growth(+); PMID 32944001
- NPR3 (natriuretic peptide receptor 3): Colorectal cancer, cell proliferation(+); PMID 30114690
- PKM (pyruvate kinase M1/2): Non-small cell lung cancer, ceRNA(miR-149), cancer progression(+);cell proliferation(+);cell invasion(+);glucose metabolic process(+); PMID 32016455
- TAFAZZIN (tafazzin, phospholipid-lysophospholipid transacylase): Malignant glioma, ceRNA(miR-125a-5p), cell proliferation(+);cell migration(+);cell invasion(+); PMID 32104095
- WNT5A (Wnt family member 5A): Urinary bladder cancer, enhancer, WNT/beta-catenin signaling pathway(+); PMID 34323412

Negatively regulated targets (3):
- miR-138: Cervical cancer, sponge, cell proliferation(+);cell metastasis(+);cell invasion(+); PMID 29552212
- miR-204-5p: Gastric cancer, sponge, cell proliferation(+);cell invasion(+);cell migration(+);cell cycle(+); PMID 31652309
- BCL2L1 (BCL2 like 1): Breast cancer, alternative splicing, oncogenic role(+); PMID 27277684
